# positive regulation of mitochondrial translation

Organism: Xenopus tropicalis
Source: Gene Ontology annotations
Aspect: biological process
Evidence codes: IBA biological aspect of ancestor; ISS sequence or structural similarity

Any process that activates or increases the frequency, rate or extent of the chemical reactions and pathways resulting in the formation of proteins by the translation of mRNA in a mitochondrion.

Genes annotated directly (3):
- rmnd1 (required for meiotic nuclear division 1 homolog): involved in, IBA
- uqcc2 (ubiquinol-cytochrome c reductase complex assembly factor 2): acts upstream of or within, ISS
- trub2 (TruB pseudouridine (psi) synthase family member 2): involved in, IBA

Identifier: GO:0070131
Synonyms: positive regulation of mitochondrial protein anabolism; positive regulation of mitochondrial protein biosynthesis; positive regulation of mitochondrial protein formation; positive regulation of mitochondrial protein synthesis
Parent terms: is a positive regulation of translation; is a regulation of mitochondrial translation
Regulates: positively regulates mitochondrial translation
